C1orf54 (Homo sapiens): relations recorded in MSigDB transcription factor motif sets

C1orf54 has its expression controlled by EBF2; HMGA1; LEF1; SP1.